# establishment of protein localization to chromatin

Organism: Aspergillus nidulans FGSC A4
Source: Gene Ontology annotations
Aspect: biological process
Evidence codes: IBA biological aspect of ancestor

The directed movement of a protein to a part of a chromosome that is organized into chromatin.

Genes annotated directly (1):
- ANIA_07499 (putative sister chromatid cohesion protein Mis4): involved in, IBA

Identifier: GO:0071169
Synonyms: establishment of protein localisation to chromatin
Parent terms: is a establishment of protein localization to chromosome
